GOCC_ENDOSOMAL_INTRALUMENAL_VESICLE
Mus musculus, MSigDB 2026.2.Mm, GO cellular component

endosomal intralumenal vesicle

Exact source: GO:0160313

Members (8):
- Apoe (apolipoprotein E)
- Bloc1s6 (biogenesis of lysosomal organelles complex-1, subunit 6, pallidin)
- Cd63 (CD63 antigen)
- Egfr (epidermal growth factor receptor)
- Laptm4b (lysosomal-associated protein transmembrane 4B)
- Lrrk2 (leucine-rich repeat kinase 2)
- Pmel (premelanosome protein)
- Psap (prosaposin)
